CFLAR
Homo sapiens, miEAA, miRTarBase mature

microRNAs (5):
hsa-miR-26a-5p hsa-miR-346 hsa-miR-34a-5p hsa-miR-629-5p hsa-miR-7-5p
